# necrotic cell death variant WBPhenotype:0000415

Organism: Caenorhabditis elegans
Source: WormEnrichr library Phenotypes WormBase 2018
Set type: genes associated with a phenotype

Genes (16):
- asp-4 (Aspartic protease 4)
- atg-18 (Autophagy-related protein 18)
- atg-5 (Autophagy-related protein 5)
- atg-7 (Ubiquitin-like modifier-activating enzyme ATG7)
- atg-9 (Autophagy-related protein 9)
- bec-1 (Beclin homolog)
- clp-1 (Calpain clp-1)
- cpl-1 (Cathepsin L-like)
- let-70 (Ubiquitin-conjugating enzyme E2 2)
- lgg-1 (Protein lgg-1)
- lgg-3 (Ubiquitin-like protein atg-12)
- mtm-3 (Phosphatidylinositol-3,5-bisphosphate 3-phosphatase MTMR3)
- tra-3 (Calpain-5)
- unc-51 (Serine/threonine-protein kinase unc-51)
- vha-10 (putative V-type proton ATPase subunit G)
- vha-2 (V-type proton ATPase 16 kDa proteolipid subunit c 3)
